# molybdate ion transmembrane transporter activity

Organism: Bos taurus
Source: Gene Ontology annotations
Aspect: molecular function
Evidence codes: IEA electronic annotation

Enables the transfer of molybdate (MoO4 2-) ions from one side of a membrane to the other. Molybdate is the bivalent anion derived from molybdic acid.

Genes annotated directly (1):
- SLC61A1 (solute carrier family 61 member 1): enables, IEA

Identifier: GO:0015098
Synonyms: molybdate transporter activity
Parent terms: is a transmembrane transporter activity
